Organism: Xenopus tropicalis
Source: Alliance of Genome Resources disease annotations
Evidence codes: IEA electronic annotation

Associated genes (1):
- slc25a1 (solute carrier family 25 member 1): implicated via orthology, IEA based on SLC25A1 (Hsa), sea (Dme)

Disease: combined D-2- and L-2-hydroxyglutaric aciduria
A 2-hydroxyglutaric aciduria characterized by neonatal-onset encephalopathy with severe hypotonia, intractable seizures, respiratory distress, and lack of psychomotor development resulting in early death that has material basis in homozygous or compound heterozygous mutation in the SLC25A1 gene on chromosome 22q11.21.
Identifier: DOID:0111619
Synonyms: combined D-2-hydroxyglutaric acidemia and L-2-hydroxyglutaric acidemia; combined D-2-hydroxyglutaric aciduria and L-2-hydroxyglutaric aciduria; combined D,L-2-hydroxyglutaric aciduria; D2L2AD; D,L-2-HGA; D,L-2-hydroxyglutaric acidemia
Parent terms: is a 2-hydroxyglutaric aciduria; is a autosomal recessive disease
